microRNA set: positive regulation of extrinsic apoptotic signaling pathway in absence of ligand
Species: Homo sapiens
Database: miEAA, miRPathDB GO Biological process mature

microRNAs (1):
- hsa-miR-744-5p
